Organism: Homo sapiens
Source: GeneSigDB
Tissue: Liver
Study organism: Human
Platform: Custom cDNA Array
Source paper: PMID 15709204, Table11

Genes (48):
ADGRB2 ADGRE1 AKT2 ATP6V0B BCL2L14 BIRC3 CDC42 DEFA1 DHX34 DPF2 DUSP3 EPHB6 FOXF1 GDAP1L1 GRIN2A GTF2F1 HMGB1 HMGN1 HNRNPF HSPA4L IDS IDUA IFITM1 ITGA11 LZTR1
MGMT MKLN1 MRPS35 MSH2 NOG PAK5 PDK2 PIGS PLAUR POR PRKACB PSMD8 PWP1 REV3L SBF1 SLC5A2 SNX1 TLL1 TTR UBA2 UBE4B ZNF185 ZNF32

Signature: Liver_Wong05_55genes
Table 1 Differentially expressed genes involved in IFN-? tolerance phenotype NOTE. Data are up-regulated and down-regulated known genes that were determined by SAM analysis at a false discovery rate of <0.5%
